Organism: Caenorhabditis elegans
Source: WormEnrichr library GO Molecular Function AutoRIF
Set type: genes linked to the term through PubMed papers that mention both

Genes (34):
rnf-1, let-70, ubc-9, mex-6, cul-6, rfp-1, mep-1, ubc-22, lig-4, cul-2, skr-7, ubr-1, nhl-1, par-1, gei-17, tbx-2, rbx-1, C25G6.3, pha-4, wwp-1, lin-1, daf-16, pmk-3, ubc-1, smo-1,
tbx-37, mex-5, zif-1, rme-6, F46C5.9, dpy-23, tbx-38, rabx-5, ubc-18

Gene list: ubiquitin conjugating enzyme binding (GO:0031624)
